HOXA9
Homo sapiens, miEAA, TransmiR Transcription factors precursor

microRNAs (5):
- hsa-mir-196b
- hsa-mir-21
- hsa-mir-3692
- hsa-mir-4799
- hsa-mir-7160
